# Erythropoietin activates Phosphoinositide-3-kinase (PI3K)

Organism: Rattus norvegicus
Source: Reactome, Enrichment Map gene sets
Note: members projected from human orthologs

Genes (12):
- Epo (erythropoietin)
- Epor (erythropoietin receptor)
- Gab1 (GRB2-associated binding protein 1)
- Irs2 (insulin receptor substrate 2)
- Jak2 (Janus kinase 2)
- Lyn (LYN proto-oncogene, Src family tyrosine kinase)
- Pik3ca (phosphatidylinositol-4,5-bisphosphate 3-kinase, catalytic subunit alpha)
- Pik3cb (phosphatidylinositol-4,5-bisphosphate 3-kinase, catalytic subunit beta)
- Pik3cd (phosphatidylinositol-4,5-bisphosphate 3-kinase, catalytic subunit delta)
- Pik3cg (phosphatidylinositol-4,5-bisphosphate 3-kinase, catalytic subunit gamma)
- Pik3r1 (phosphoinositide-3-kinase regulatory subunit 1)
- Pik3r5 (phosphoinositide-3-kinase, regulatory subunit 5)

Identifier: 10186897
